Organism: Homo sapiens
Source: Harmonizome dataset CCLE Cell Line Gene CNV Profiles
Set type: cell line
Association: gene-cell line associations by copy number variation of gene across cell lines
Measurement: copy number variation by microarray

High copy number (6):
PTPN1, RANBP10, BOD1L1, IGSF11, EYS, ZDHHC14

Low copy number (52):
- LCK (LCK proto-oncogene, Src family tyrosine kinase)
- PRKDC (protein kinase, DNA-activated, catalytic subunit)
- EYA1 (EYA transcriptional coactivator and phosphatase 1)
- DDX28 (DEAD-box helicase 28)
- DUS2 (dihydrouridine synthase 2)
- MB21D2 (Mab-21 domain containing 2)
- GLMN (glomulin)
- MED13L (mediator complex subunit 13L)
- SPATA6 (spermatogenesis associated 6)
- NME7 (NME/NM23 family member 7)
- GRIP1 (glutamate receptor interacting protein 1)
- C1orf159 (chromosome 1 open reading frame 159)
- CDC73 (cell division cycle 73)
- SLC35F5 (solute carrier family 35 member F5)
- WDR64 (WD repeat domain 64)
- STXBP3 (syntaxin binding protein 3)
- DAZ1 (deleted in azoospermia 1)
- PPP3CA (protein phosphatase 3 catalytic subunit alpha)
- PDGFC (platelet derived growth factor C)
- FHOD3 (formin homology 2 domain containing 3)
- LUZP2 (leucine zipper protein 2)
- ANKRD29 (ankyrin repeat domain 29)
- RMST (rhabdomyosarcoma 2 associated transcript)
- NLGN4Y (neuroligin 4 Y-linked)
- NLGN4Y-AS1 (NLGN4Y antisense RNA 1)
- TMSB4Y (thymosin beta 4 Y-linked)
- USP9Y (ubiquitin specific peptidase 9 Y-linked)
- SPATA45 (spermatogenesis associated 45)
- GYG2P1 (glycogenin 2 pseudogene 1)
- UPK3BL1 (uroplakin 3B like 1)
- POLR2J2 (RNA polymerase II subunit J2)
- RBMY2EP (RNA binding motif protein Y-linked family 2 member E, pseudogene)
- RASA4 (RAS p21 protein activator 4)
- LRMDA (leucine rich melanocyte differentiation associated)
- SPDYE2 (speedy/RINGO cell cycle regulator family member E2)
- SPDYE2B (speedy/RINGO cell cycle regulator family member E2B)
- TTTY10 (testis expressed transcript, Y-linked 10)
- EIF1AY (eukaryotic translation initiation factor 1A Y-linked)
- BCORP1 (BCL6 corepressor pseudogene 1)
- TXLNGY (taxilin gamma Y-linked (pseudogene))
- TTTY15 (testis expressed transcript, Y-linked 15)
- TTTY14 (testis expressed transcript, Y-linked 14)
- TTTY13 (testis expressed transcript, Y-linked 13)
- PRKY (protein kinase Y-linked (pseudogene))
- AMELY (amelogenin Y-linked)
- TBL1Y (transducin beta like 1 Y-linked)
- EXD3 (exonuclease 3'-5' domain containing 3)
- TTTY16 (testis expressed transcript, Y-linked 16)
- MGAT5 (alpha-1,6-mannosylglycoprotein 6-beta-N-acetylglucosaminyltransferase)
- KDM5D (lysine demethylase 5D)
- PHF20L1 (PHD finger protein 20 like 1)
- RPS4Y2 (ribosomal protein S4 Y-linked 2)

Set: HS618T
